NFYB (nuclear transcription factor Y subunit beta)
Homo sapiens, TFLink, small-scale evidence

Targets (26):
- ABCB1 (ATP binding cassette subfamily B member 1): inferred by curator [TRRUST]; PMID 18234965, 29087512
- ACTB (actin beta): chromatin immunoprecipitation assay, inferred by curator [GTRD, ORegAnno, ReMap]; PMID 27924024, 29126285, 1762920, 26578589
- APOBEC3B (apolipoprotein B mRNA editing enzyme catalytic subunit 3B): chromatin immunoprecipitation assay, inferred by curator [GTRD, IntAct_via_DoRothEA, ReMap]; PMID 24234451, 29126285, 27924024, 23332751
- CCNB1 (cyclin B1): chromatin immunoprecipitation assay, inferred by curator [GTRD, IntAct_via_DoRothEA, ReMap]; PMID 24234451, 29126285, 27924024, 23332751
- CCNB2 (cyclin B2): chromatin immunoprecipitation assay, inferred by curator [GTRD, IntAct_via_DoRothEA, ReMap]; PMID 24234451, 29126285, 27924024, 23332751
- CCND2 (cyclin D2): inferred by curator [TRRUST]; PMID 29087512, 9339900
- CDK1 (cyclin dependent kinase 1): chromatin immunoprecipitation assay, inferred by curator [GTRD, IntAct_via_DoRothEA, ReMap]; PMID 24234451, 29126285, 27924024, 23332751
- CDKN1B (cyclin dependent kinase inhibitor 1B): chromatin immunoprecipitation assay, inferred by curator [GTRD, TRRUST]; PMID 27924024, 29087512, 15064717
- CKS2 (CDC28 protein kinase regulatory subunit 2): chromatin immunoprecipitation assay, inferred by curator [GTRD, IntAct_via_DoRothEA, ReMap]; PMID 24234451, 29126285, 27924024, 23332751
- FAS (Fas cell surface death receptor): inferred by curator [TRRUST]; PMID 29087512, 9261184
- FASN (fatty acid synthase): chromatin immunoprecipitation assay, inferred by curator [GTRD, ReMap, TRRUST]; PMID 29087512, 29126285, 27924024, 9261184
- FOS (Fos proto-oncogene, AP-1 transcription factor subunit): chromatin immunoprecipitation assay, inferred by curator [ReMap, TRRUST]; PMID 29087512, 23595228, 29126285
- FXR2 (FMR1 autosomal homolog 2): chromatin immunoprecipitation assay, inferred by curator [GTRD, ReMap, TRRUST]; PMID 16886907, 29087512, 29126285, 27924024
- GFI1B (growth factor independent 1B transcriptional repressor): chromatin immunoprecipitation assay, inferred by curator [GTRD, TRRUST]; PMID 19965638, 29087512, 27924024
- HBB (hemoglobin subunit beta): inferred by curator [TRRUST]; PMID 29087512, 15833715
- HOXB7 (homeobox B7): chromatin immunoprecipitation assay, inferred by curator [GTRD, TRRUST]; PMID 29087512, 27924024, 12697323
- HSPA13 (heat shock protein family A (Hsp70) member 13): chromatin immunoprecipitation assay, inferred by curator [GTRD, IntAct_via_DoRothEA, ReMap]; PMID 24234451, 29126285, 27924024, 23332751
- IGFBP1 (insulin like growth factor binding protein 1): electrophoretic mobility shift assay, inferred by curator [HTRI]; PMID 10687862, 22900683
- LPIN1 (lipin 1): inferred by curator [TRRUST]; PMID 29087512, 19553673
- PCNA (proliferating cell nuclear antigen): chromatin immunoprecipitation assay, inferred by curator [GTRD, IntAct_via_DoRothEA, ReMap]; PMID 24234451, 29126285, 27924024, 23332751
- PDIA4 (protein disulfide isomerase family A member 4): chromatin immunoprecipitation assay, inferred by curator [GTRD, IntAct_via_DoRothEA, ReMap]; PMID 24234451, 29126285, 27924024, 23332751
- SON (SON DNA and RNA binding protein): chromatin immunoprecipitation assay, inferred by curator [GTRD, IntAct_via_DoRothEA, ReMap]; PMID 24234451, 29126285, 27924024, 23332751
- SOX18 (SRY-box transcription factor 18): inferred by curator [TRRUST]; PMID 18496767, 29087512
- SOX3 (SRY-box transcription factor 3): inferred by curator [TRRUST]; PMID 19799567, 29087512
- STK11 (serine/threonine kinase 11): chromatin immunoprecipitation assay, inferred by curator [GTRD, TRRUST]; PMID 22412893, 29087512, 27924024
- TPH1 (tryptophan hydroxylase 1): inferred by curator [TRRUST]; PMID 29087512, 9645961
